Organism: Rattus norvegicus
Source: Gene Ontology annotations
Aspect: molecular function
Evidence codes: IBA biological aspect of ancestor; IDA direct assay; IEA electronic annotation; ISO sequence orthology

Genes annotated directly (1):
- Acly: enables, IDA PMID:11735100; IDA PMID:18062843; IDA PMID:20501872; IDA PMID:2295639; 5 more

GO term: ATP citrate synthase activity
Catalysis of the reaction: acetyl-CoA + ADP + H+ + oxaloacetate + phosphate = ATP + citrate + CoA.
Identifier: GO:0003878
Synonyms: ATP-citrate (pro-S)-lyase activity
Parent terms: is a acyltransferase activity, acyl groups converted into alkyl on transfer
